Gene-disease associations from all sources, text mining included, DisGeNET
Organism: Homo sapiens

Hereditary Glomangioma: FGF2
Hereditary Hyperekplexia: GLRA1, GLRB
Hereditary Myopathy with Early Respiratory Failure: TTN, TTN-AS1, FN1
Hereditary Opalescent Dentin (disorder): DSPP
Hereditary Papillary Renal Carcinoma: MET, FH, HGF, HIF1A, VHL
Hereditary Sensory Radicular Neuropathy: DNMT1, NGF, NTRK1, RETREG1, SPTLC1
Hereditary Sensory and Autonomic Neuropathy Type Ie: DNMT1
Hereditary amyloid nephropathy: TNFRSF1A, NLRP3
Hereditary and idiopathic neuropathy, unspecified: MAPK14, TRDN, UNC5D
Hereditary angioedema attack: KNG1
Hereditary angioedema with normal C1 esterase inhibitor: F12
Hereditary angioedema with normal C1 esterase inhibitor activity: F12
Hereditary angioedema with normal C1 inhibitor: F12, SERPING1, SERPINB2, PLG
Hereditary antithrombin III deficiency: SERPINC1, ATXN3, PGR-AS1
Hereditary benign telangiectasia (disorder): CMC1
Hereditary cardiac amyloidosis: TTR, APOA1
Hereditary cerebrovascular amyloidosis: APP
Hereditary clubbing: HPGD, SLCO2A1
Hereditary corneal dystrophy: VSX1, TGFBI
Hereditary cystatin C amyloid angiopathy: CST3, ELANE, FUNDC2
Hereditary disturbances in tooth structure, NEC in ICD9CM_2014: TTLL12
Hereditary disturbances in tooth structure, not elsewhere classified in ICD10CM: AMELY, MMP20, ENAM, WDR72
Hereditary edema of legs: FLT4, VEGFC
Hereditary factor I deficiency disease: CFI
Hereditary factor II deficiency disease: F2, F10
Hereditary factor IX deficiency disease without inhibitor: F9
Hereditary factor VIII deficiency disease with inhibitor: F8, F7, F10
Hereditary factor VIII deficiency disease without inhibitor: COX8A, TFPI
Hereditary factor X deficiency disease: F10
Hereditary factor XII deficiency disease: F12
Hereditary glucocorticoid resistance: NR3C1
Hereditary hyperhomocysteinemia: ATF3, F2, F5
Hereditary hypertyrosinemia: FAH
Hereditary lymphedema and yellow nails: FOXC2, PECAM1, TWIST1, PDPN
Hereditary lymphedema type II: FOXC2
Hereditary macular epidermolysis bullosa: EBM
Hereditary multiple osteochondromas: EXT1, EXT2
Hereditary nephropathy: COL4A5, MUC1
Hereditary oculoleptomeningeal amyloid angiopathy: PTPN13
Hereditary orotic aciduria: UMPS
